Organism: Candida dubliniensis CD36
Source: Gene Ontology annotations
Aspect: molecular function
Evidence codes: IEA electronic annotation

Genes annotated directly (1):
- CD36_28670 (uncharacterized protein): enables, IEA

GO term: actin lateral binding
Binding to an actin filament along its length.
Identifier: GO:0003786
Parent terms: is a actin filament binding
